regulation of bone mineralization
Homo sapiens, Harmonizome dataset GO Biological Process Annotations 2023

Any process that modulates the frequency, rate or extent of bone mineralization. (Gene Ontology, GO_0030500)

Link: http://amigo.geneontology.org/amigo/term/GO_0030500
Set type: biological process
Association: gene-biological process associations from curated gene annotations
Measurement: association by literature curation

Genes (59):
- ACVR2A (activin A receptor type 2A)
- ATP2B1 (ATPase plasma membrane Ca2+ transporting 1)
- BMPR1B (bone morphogenetic protein receptor type 1B)
- WNT4 (Wnt family member 4)
- KL (klotho)
- CCR1 (C-C motif chemokine receptor 1)
- TWIST1 (twist family bHLH transcription factor 1)
- OXSR1 (oxidative stress responsive kinase 1)
- SLC8A1 (solute carrier family 8 member A1)
- BMP4 (bone morphogenetic protein 4)
- DDR2 (discoidin domain receptor tyrosine kinase 2)
- P2RX7 (purinergic receptor P2X 7)
- SRGN (serglycin)
- ANKH (ANKH inorganic pyrophosphate transport regulator)
- BMP7 (bone morphogenetic protein 7)
- ISG15 (ISG15 ubiquitin like modifier)
- NBR1 (NBR1 autophagy cargo receptor)
- BMP2K (BMP2 inducible kinase)
- AHSG (alpha 2-HS glycoprotein)
- ENPP1 (ectonucleotide pyrophosphatase/phosphodiesterase 1)
- CCNA2 (cyclin A2)
- ANO6 (anoctamin 6)
- BMPR2 (bone morphogenetic protein receptor type 2)
- BMP2 (bone morphogenetic protein 2)
- ADGRV1 (adhesion G protein-coupled receptor V1)
- PKDCC (protein kinase domain containing, cytoplasmic)
- FBN2 (fibrillin 2)
- TFAP2A (transcription factor AP-2 alpha)
- ATRAID (all-trans retinoic acid induced differentiation factor)
- PTK2B (protein tyrosine kinase 2 beta)
- SGMS2 (sphingomyelin synthase 2)
- ALOX5 (arachidonate 5-lipoxygenase)
- BMPR1A (bone morphogenetic protein receptor type 1A)
- CCL3 (C-C motif chemokine ligand 3)
- ACVR2B (activin A receptor type 2B)
- BCOR (BCL6 corepressor)
- TRPM4 (transient receptor potential cation channel subfamily M member 4)
- CYP27B1 (cytochrome P450 family 27 subfamily B member 1)
- FZD9 (frizzled class receptor 9)
- NELL1 (neural EGFL like 1)
- TMEM119 (transmembrane protein 119)
- TENT5A (terminal nucleotidyltransferase 5A)
- PTN (pleiotrophin)
- SLC20A2 (solute carrier family 20 member 2)
- MEF2C (myocyte enhancer factor 2C)
- ECM1 (extracellular matrix protein 1)
- GREM1 (gremlin 1, DAN family BMP antagonist)
- RXRB (retinoid X receptor beta)
- TXLNG (taxilin gamma)
- S1PR1 (sphingosine-1-phosphate receptor 1)
- FGF23 (fibroblast growth factor 23)
- PTH (parathyroid hormone)
- BMP6 (bone morphogenetic protein 6)
- ACVR1 (activin A receptor type 1)
- OSR2 (odd-skipped related transciption factor 2)
- NOTUM (notum, palmitoleoyl-protein carboxylesterase)
- RXRA (retinoid X receptor alpha)
- STATH (statherin)
- GPM6B (glycoprotein M6B)
